Plasmin Effects in Inflammation
Homo sapiens, Enrichr library Elsevier Pathway Collection

Set type: genes taking part in a curated pathway
Resource: http://www.transgene.ru/disease-pathways/

Genes (68):
A2M, AKT1, ANXA2, ATF2, BCAR1, C1R, C1S, CCL2, CCL20, CD40, CDC42, ENO1, F12, F2R, FN1, FOS, GNA12, GNA13, GNA15, GNAQ, IKBKB, IL1A, IL1B, JAK1, JUN,
KLK1, KLKB1, KNG1, MAP2K1, MAP2K2, MAP2K3, MAP2K4, MAP2K6, MAP2K7, MAP3K1, MAP3K11, MAPK1, MAPK3, MMP1, MMP13, MMP3, NFKBIA, PDPK1, PLAT, PLAU, PLAUR, PLG, PLGRKT, PRKCE, PXN,
RAC1, RAF1, RASGRF1, RASGRP1, RHOA, S100A10, SERPINE1, SERPINF2, SERPING1, SPINK5, SRC, STAT1, STAT3, TF, TFPI2, TGFB1, TNF, TYK2
